Organism: Homo sapiens
Source: miEAA, NPInter mature

microRNAs (2):
hsa-miR-493-5p, hsa-miR-370-3p

microRNA set: NONHSAG023781
